starvation resistance: decreased
Candida albicans SC5314, Candida Genome Database phenotype annotations

The level of resistance to starvation conditions.

Genes whose perturbation gives this phenotype (18):
- ATG11: null, homozygous diploid, classical genetics, nitrogen starvation PMID:31284951
- ATG9 (autophagy protein): null, homozygous diploid, classical genetics, nitrogen starvation PMID:17185534
- AUT7 (ubiquitin-like protein): null, homozygous diploid, classical genetics, nitrogen starvation PMID:25711686
- ERG251 (Erg251p): reduction of function, homozygous diploid, classical genetics, highly sensitive to iron starvation PMID:41387683
- HAP43 (Hap43p): null, homozygous diploid, classical genetics, SD with iron chelator BPS, sensitive to iron starvation PMID:38980069
- HSP21 (Hsp21p): null, homozygous diploid, classical genetics PMID:22685587
- ILV1 (threonine ammonia-lyase): null, homozygous diploid, classical genetics, mutant cells lose viability upon isoleucine and valine starvation PMID:20019084
- ILV2 (acetolactate synthase catalytic subunit): null, homozygous diploid, classical genetics, mutant cells lose viability upon isoleucine and valine starvation PMID:20019084
- MBF1 (Mbf1p): null, homozygous diploid, classical genetics PMID:37744106
- MRR2 (Mrr2p): null, homozygous diploid, classical genetics, SD-N medium PMID:42254362
- PDE2 (3',5'-cyclic-nucleotide phosphodiesterase): null, homozygous diploid, classical genetics, nutrient starvation PMID:14617167
- SEF1 (Sef1p): null, homozygous diploid, classical genetics, SD with iron chelator BPS, sensitive to iron starvation PMID:38980069
- STP1 (Stp1p): null, homozygous diploid, classical genetics, SD-N medium PMID:42254362
- UBI4 (ubiquitin): null, homozygous diploid, classical genetics PMID:21269335
- VIP1: null, homozygous diploid, classical genetics, nitrogen starvation PMID:33085539
- VPS11 (tethering complex subunit): null, homozygous diploid, classical genetics, nitrogen starvation PMID:16215175; reduction of function, heterozygous diploid, classical genetics, increased sensitivity to nitrogen starvation PMID:16215175
- VPS21 (Rab family GTPase): null, homozygous diploid, classical genetics, nitrogen starvation PMID:19364843
- YPT72 (Rab family GTPase): null, homozygous diploid, classical genetics, nitrogen starvation PMID:19364843
